MP_PROLONGED_ST_SEGMENT
Mus musculus, MSigDB 2026.2.Mm, Mammalian Phenotype Ontology

increase in the length of time between the end of S-wave and the beginning of T-wave; reflects the amount of time the ventricles remain electrically depolarized

Exact source: MP:0010570

Members (21):
Btnl4, Nfat5, Flywch2, Awat1, Fbn2, Nadsyn1, Iah1, Cbx1, Alpl, Klhl29, Carf, Sh3tc1, Rwdd3, Gatm, Cap2, Fnip1, Nfic, Esrrg, Scarb1, Wbp1l, Laptm4a
